Organism: Caenorhabditis elegans
Source: WormBase phenotype annotations (part 2 of 2)

Genes whose perturbation gives this phenotype, continued:
- npp-10: (RNAi) WBPaper00040620; (RNAi) WBPaper00040559
- lsy-2: (RNAi) WBPaper00041129
- rpt-3: (RNAi) WBPaper00041129
- cnt-2: (allele) WBPaper00038432
- lgc-55: (allele) WBPaper00048522
- dnc-1: (RNAi) WBPaper00041129
- bli-3: (RNAi) WBPaper00006510; (RNAi) WBPaper00041129
- T22H9.1: (RNAi) WBPaper00030951; (RNAi) WBPaper00040559
- pqn-41: (RNAi) WBPaper00040559
- F17E9.3: (RNAi) WBPaper00041129
- alh-4 (Aldehyde dehydrogenase): (RNAi) WBPaper00041129
- ddr-1: (RNAi) WBPaper00041129
- tbb-4: (allele) WBPaper00036195
- snr-3: (RNAi) WBPaper00006510
- asp-6: (RNAi) WBPaper00031384
- F58F9.1: (RNAi) WBPaper00031384
- K03B4.1: (RNAi) WBPaper00030951
- gsa-1: (RNAi) WBPaper00030951
- rps-2: (RNAi) WBPaper00006510; (RNAi) WBPaper00041129; (RNAi) WBPaper00040559
- rpl-22: (RNAi) WBPaper00006510; (RNAi) WBPaper00041129; (RNAi) WBPaper00040559
- lmd-2: (RNAi) WBPaper00041129
- suco-1: (RNAi) WBPaper00030951
- F20C5.11: (allele) WBPaper00028448
- copa-1: (RNAi) WBPaper00030951
- nud-2: (RNAi) WBPaper00041129
- unc-108 (Ras-related protein Rab-2): (allele) WBPaper00037623; (RNAi) WBPaper00047025
- dyci-1: (RNAi) WBPaper00030951; (RNAi) WBPaper00041129
- snr-1: (RNAi) WBPaper00006510; (RNAi) WBPaper00041129
- cchl-1: (RNAi) WBPaper00041129
- his-15: (RNAi) WBPaper00041129; (RNAi) WBPaper00040559
- unc-112: (RNAi) WBPaper00030951
- mev-1: (allele) WBPaper00044685
- tln-1: (RNAi) WBPaper00040559
- T01G5.7: (RNAi) WBPaper00031384
- cdc-5L: (RNAi) WBPaper00006510; (RNAi) WBPaper00041129
- adsl-1: (RNAi) WBPaper00040559
- ubh-3: (RNAi) WBPaper00031384
- str-171: (RNAi) WBPaper00041129
- his-61 (Histone H2A): (RNAi) WBPaper00041129
- rps-10: (RNAi) WBPaper00006510; (RNAi) WBPaper00041129
- pas-6: (RNAi) WBPaper00006510; (RNAi) WBPaper00032236; (RNAi) WBPaper00041129; 1 more
- T12D8.9: (RNAi) WBPaper00035420
- cdgs-1: (RNAi) WBPaper00041129
- zip-2: (RNAi) WBPaper00049772
- T25G3.3: (RNAi) WBPaper00040559
- his-69: (RNAi) WBPaper00041129
- ckk-1: (allele) WBPaper00049891
- smu-2: (RNAi) WBPaper00041129
- Y17G7B.18: (RNAi) WBPaper00041129
- ykt-6: (RNAi) WBPaper00030951; (RNAi) WBPaper00041129
- inx-8: (RNAi) WBPaper00030951
- ZK1127.4: (RNAi) WBPaper00040559
- wdr-20: (allele) WBPaper00044602
- him-14: (RNAi) WBPaper00038112
- rpl-17: (RNAi) WBPaper00006510; (RNAi) WBPaper00040559
- rpl-37.1 (Ribosomal protein L37): (RNAi) WBPaper00040559
- shq-1 (Protein SHQ1 homolog): (RNAi) WBPaper00031384
- sqv-7: (allele) WBPaper00045849
- mel-11: (RNAi) WBPaper00030951
- algn-11: (RNAi) WBPaper00041129
- F17C11.15: (RNAi) WBPaper00039783
- myo-3: (RNAi) WBPaper00030951
- eif-2Bdelta: (RNAi) WBPaper00041129
- lpr-1: (RNAi) WBPaper00041129
- pept-1: (RNAi) WBPaper00041129
- ddl-2: (RNAi) WBPaper00040689
- kgb-1: (RNAi) WBPaper00041045
- clec-213: (RNAi) WBPaper00031384
- sec-10: (RNAi) WBPaper00034726; (RNAi) WBPaper00041129
- hsp-1: (RNAi) WBPaper00006510; (RNAi) WBPaper00035216; (RNAi) WBPaper00035403
- lst-4: (RNAi) WBPaper00031384
- rpn-2: (RNAi) WBPaper00041269
- unc-62: (RNAi) WBPaper00031384; (RNAi) WBPaper00032952
- eif-2gamma: (RNAi) WBPaper00006510
- tap-1: (RNAi) WBPaper00031384
- dnj-22: (RNAi) WBPaper00040559
- F47B10.9: (RNAi) WBPaper00041129
- C32D5.11: (RNAi) WBPaper00041129
- lit-1: (RNAi) WBPaper00006510
- gsox-1: (RNAi) WBPaper00040559
- unc-51 (Serine/threonine-protein kinase unc-51): (RNAi) WBPaper00041269
- npp-20: (RNAi) WBPaper00030951
- xrn-2: (RNAi) WBPaper00040559
- ppm-1.G: (RNAi) WBPaper00040559
- rpl-19: (RNAi) WBPaper00006510; (RNAi) WBPaper00041129
- hpo-8: (RNAi) WBPaper00041129
- Y92H12BL.1: (RNAi) WBPaper00040559
- H06I04.3: (RNAi) WBPaper00040559
- vha-9: (RNAi) WBPaper00030951; (RNAi) WBPaper00041129; (RNAi) WBPaper00040559; 1 more
- nifk-1 (RRM domain-containing protein): (RNAi) WBPaper00040559
- mma-1: (RNAi) WBPaper00030951
- T07A9.14: (RNAi) WBPaper00040559
- ctf-4: (RNAi) WBPaper00040559
- toe-1: (RNAi) WBPaper00041129
- gpa-17: (RNAi) WBPaper00006510
- acbp-1: (RNAi) WBPaper00031384
- npp-26: (RNAi) WBPaper00041129
- toe-4: (RNAi) WBPaper00031384
- xpo-1 (Exportin-1 C-terminal domain-containing protein;Importin N-terminal domain-containing protein): (RNAi) WBPaper00040559; (RNAi) WBPaper00031416
- F08B1.8: (RNAi) WBPaper00041045
- F37A4.5: (RNAi) WBPaper00031384
- Y71F9AL.12: (RNAi) WBPaper00006510
- F55H2.5: (RNAi) WBPaper00031384
- mdt-29: (RNAi) WBPaper00031384
- emb-9: (RNAi) WBPaper00040559
- vha-6: (RNAi) WBPaper00006510; (RNAi) WBPaper00029254; (RNAi) WBPaper00041129; 1 more
- asb-2: (RNAi) WBPaper00006510
- T05A12.4: (RNAi) WBPaper00031384
- icd-1: (RNAi) WBPaper00041129
- F19G12.1: (RNAi) WBPaper00031384
- nhr-184: (RNAi) WBPaper00031384
- mlc-4: (RNAi) WBPaper00028408
- ddb-1: (RNAi) WBPaper00032980
- ver-4: (RNAi) WBPaper00031384
- copb-1: (RNAi) WBPaper00030951
- mom-4: (RNAi) WBPaper00031384
- act-1: (RNAi) WBPaper00006510; (RNAi) WBPaper00030951; (RNAi) WBPaper00029322; 1 more
- pfn-1: (RNAi) WBPaper00028408
- K04G7.1: (RNAi) WBPaper00030951
- his-44: (RNAi) WBPaper00041129; (RNAi) WBPaper00040559
- tbc-3: (RNAi) WBPaper00031898
- mrpl-11: (RNAi) WBPaper00041129
- Y61A9LA.3: (RNAi) WBPaper00031384
- srpa-72: (RNAi) WBPaper00041129
- sca-1: (RNAi) WBPaper00041129
- haf-1 (HAlF transporter (PGP related)): (allele) WBPaper00035985
- ndab-1: (RNAi) WBPaper00029254
- zyg-1: (RNAi) WBPaper00032463; (RNAi) WBPaper00040620
- atg-3: (allele) WBPaper00044390
- F27C1.3: (RNAi) WBPaper00030951; (RNAi) WBPaper00040559
- cit-1.2 (Cyclin-T1.2): (RNAi) WBPaper00031439
- zyg-9: (RNAi) WBPaper00038375
- ZK970.t2: (RNAi) WBPaper00035985
- F15D4.4: (RNAi) WBPaper00031384
- lin-35: (RNAi) WBPaper00040559
- eftu-2: (RNAi) WBPaper00006510
- Y4C6A.3: (RNAi) WBPaper00031384
- trd-1: (RNAi) WBPaper00040559
- his-4: (RNAi) WBPaper00041129
- pgl-1: (allele) WBPaper00061944
- rme-1: (allele) WBPaper00046406
- tars-1 (Threonine--tRNA ligase, cytoplasmic;threonine--tRNA ligase): (RNAi) WBPaper00040559
- did-2: (RNAi) WBPaper00006510
- rab-11.1: (RNAi) WBPaper00038144; (RNAi) WBPaper00038375
- Y75B8A.7: (RNAi) WBPaper00040559
- algn-13 (UDP-N-acetylglucosamine transferase subunit ALG13): (RNAi) WBPaper00041129
- mir-353: (RNAi) WBPaper00006510
- ran-3: (RNAi) WBPaper00031416
- osm-3: (allele) WBPaper00028448
- acs-1 (Medium-chain acyl-CoA ligase ACSF2, mitochondrial): (RNAi) WBPaper00032236; (RNAi) WBPaper00041129
- ahcy-1: (RNAi) WBPaper00006510
- csr-1: (allele) WBPaper00035228
- his-57: (RNAi) WBPaper00041129
- hpo-11: (RNAi) WBPaper00041129
- ZK686.2: (RNAi) WBPaper00029254
- E02H1.1: (RNAi) WBPaper00040559
- rps-16: (RNAi) WBPaper00006510
- Y110A7A.7: (RNAi) WBPaper00030951
- ulp-5 (Ubiquitin-like protease family profile domain-containing protein): (RNAi) WBPaper00055938
- ptc-1: (RNAi) WBPaper00006510; (RNAi) WBPaper00030951
- C03H5.10: (RNAi) WBPaper00006510
- his-51: (RNAi) WBPaper00041129
- ani-2: (RNAi) WBPaper00038098
- R12E2.13: (RNAi) WBPaper00031384
- pmk-3: (allele) WBPaper00048972
- gars-1 (Glycine--tRNA ligase): (RNAi) WBPaper00040559
- sec-6 (Exocyst complex component 3): (RNAi) WBPaper00030951; (RNAi) WBPaper00034726; (RNAi) WBPaper00041129
- sftb-1: (RNAi) WBPaper00006510; (RNAi) WBPaper00041129
- C07H6.10 (ncRNA): (RNAi) WBPaper00040559
- madd-2 (E3 ubiquitin-protein ligase TRIM9): (allele) WBPaper00036484; (RNAi) WBPaper00031384
- his-67 (Histone H4): (RNAi) WBPaper00041129
- gldi-4: (RNAi) WBPaper00041129
- syd-9: (allele) WBPaper00027711
- tbc-20: (RNAi) WBPaper00031384
- tfg-1: (RNAi) WBPaper00006510; (RNAi) WBPaper00030951; (RNAi) WBPaper00038310
- hsp-4: (RNAi) WBPaper00031384
- hgrs-1: (RNAi) WBPaper00032236; (RNAi) WBPaper00041129
- hpo-19: (RNAi) WBPaper00041129
- hmgr-1: (RNAi) WBPaper00041129
- B0412.6: (RNAi) WBPaper00041129; (RNAi) WBPaper00040559
- lid-1: (RNAi) WBPaper00045710
- gpx-5: (RNAi) WBPaper00040363
- garr-1 (putative H/ACA ribonucleoprotein complex subunit 1-like protein): (RNAi) WBPaper00040559
- K08F9.3: (RNAi) WBPaper00041129
- syx-18: (RNAi) WBPaper00041129
- hsf-1: (RNAi) WBPaper00031384; (RNAi) WBPaper00035403
- mom-5: (allele) WBPaper00040200; (RNAi) WBPaper00031420; (RNAi) WBPaper00044679
- lyst-1: (RNAi) WBPaper00041129
- F08G12.5: (RNAi) WBPaper00031384
- ZK970.t1: (RNAi) WBPaper00035985
- snr-2: (RNAi) WBPaper00006510; (RNAi) WBPaper00041129
- plrg-1: (RNAi) WBPaper00006510
- fath-1: (RNAi) WBPaper00040559
- pept-3: (RNAi) WBPaper00040559
- his-62: (RNAi) WBPaper00041129
- daf-16: (RNAi) WBPaper00040689; (RNAi) WBPaper00043981
- tofu-4: (RNAi) WBPaper00055938
- agef-1: (RNAi) WBPaper00030951; (RNAi) WBPaper00040559
- che-13: (allele) WBPaper00028448
- timm-17B.1: (RNAi) WBPaper00041129
- cars-1: (RNAi) WBPaper00040559
- D1007.4: (RNAi) WBPaper00040559
- mdf-2: (RNAi) WBPaper00032463
- col-54: (RNAi) WBPaper00040363
- rml-1: (RNAi) WBPaper00041129
- fbf-1: (allele) WBPaper00041558; (RNAi) WBPaper00040559
- ulp-3: (RNAi) WBPaper00031384
- paa-1: (RNAi) WBPaper00030951; (RNAi) WBPaper00041129
- rpl-36A: (RNAi) WBPaper00006510; (RNAi) WBPaper00040559
- tufm-2: (RNAi) WBPaper00041129
- lin-12: (RNAi) WBPaper00030951
- imb-2: (RNAi) WBPaper00041996
- svop-1: (RNAi) WBPaper00041129
- elac-2: (RNAi) WBPaper00030951
- rpl-23A.1 (Large ribosomal subunit protein uL23A): (RNAi) WBPaper00040559
- rpac-19: (RNAi) WBPaper00040559
- K08F9.1: (RNAi) WBPaper00041129
- hsp-60: (RNAi) WBPaper00027723
- ndc-80: (RNAi) WBPaper00032463
- atp-2: (RNAi) WBPaper00006510; (RNAi) WBPaper00029254; (RNAi) WBPaper00041129
- mrps-18B (28S ribosomal protein S18-2, mitochondrial): (RNAi) WBPaper00040559
- ifo-1: (allele) WBPaper00040999; (RNAi) WBPaper00041129
- hsp-16.11: (RNAi) WBPaper00031384
- arf-1: (allele) WBPaper00027612; (RNAi) WBPaper00027612
- unc-15: (RNAi) WBPaper00030951
- csn-6: (RNAi) WBPaper00036765
- mom-2: (allele) WBPaper00040200
- Y45F10D.7: (RNAi) WBPaper00040559
- F10E9.5: (RNAi) WBPaper00040559
- clec-4: (RNAi) WBPaper00040363
- haao-1: (RNAi) WBPaper00041129
- B0280.9: (RNAi) WBPaper00040559
- pbs-3: (RNAi) WBPaper00006510; (RNAi) WBPaper00032236; (RNAi) WBPaper00041129; 1 more
- ran-4: (RNAi) WBPaper00006510; (RNAi) WBPaper00040559; (RNAi) WBPaper00031416
- nsun-5: (RNAi) WBPaper00031384
- R151.8: (RNAi) WBPaper00040559
- cit-1.1: (RNAi) WBPaper00031439
- nsf-1: (RNAi) WBPaper00006510; (RNAi) WBPaper00030951; (RNAi) WBPaper00040559
- pde-6: (allele) WBPaper00041364
- let-92: (RNAi) WBPaper00038325; (RNAi) WBPaper00041129; (RNAi) WBPaper00040559
- nhr-18: (RNAi) WBPaper00031384
- F21D5.7: (RNAi) WBPaper00031384
- rpb-2: (RNAi) WBPaper00006510; (RNAi) WBPaper00041129
- F10E7.5: (RNAi) WBPaper00030951
- nrd-1: (RNAi) WBPaper00041129
- rps-15: (RNAi) WBPaper00006510; (RNAi) WBPaper00041129
- uev-3: (allele) WBPaper00048972
- xpb-1: (RNAi) WBPaper00037879
- lsm-1: (RNAi) WBPaper00040559
- par-3: (RNAi) WBPaper00028408; (RNAi) WBPaper00041129
- bus-8B (Alpha-1,3/1,6-mannosyltransferase ALG2): (RNAi) WBPaper00006510
- nud-1 (Nuclear migration protein nudC): (RNAi) WBPaper00041129
- rnf-121 (E3 ubiquitin ligase rnf-121): (RNAi) WBPaper00036076
- eif-3.B: (RNAi) WBPaper00029254; (RNAi) WBPaper00040559
- nog-1: (RNAi) WBPaper00006510; (RNAi) WBPaper00041129
- his-50 (Histone H4): (RNAi) WBPaper00041129
- aars-2: (RNAi) WBPaper00006510; (RNAi) WBPaper00040559
- F40G12.14: (RNAi) WBPaper00031384
- cky-1: (RNAi) WBPaper00006510
- pink-1: (RNAi) WBPaper00031384
- mir-251 (ncRNA): (RNAi) WBPaper00041129
- lpin-1: (RNAi) WBPaper00033438; (RNAi) WBPaper00033439; (RNAi) WBPaper00041129
- rpl-14: (RNAi) WBPaper00006510; (RNAi) WBPaper00041129
- snpc-1.1: (RNAi) WBPaper00041129
- pbs-2: (RNAi) WBPaper00006510; (RNAi) WBPaper00041129; (RNAi) WBPaper00040559
- ggtb-1 (putative geranylgeranyl transferase type-2 subunit beta): (RNAi) WBPaper00041129
- K01A6.4: (RNAi) WBPaper00040559
- vtip-1: (RNAi) WBPaper00041129
- nol-16: (RNAi) WBPaper00030951; (RNAi) WBPaper00040559
- apa-2: (allele) WBPaper00042286; (RNAi) WBPaper00031384; (RNAi) WBPaper00042428; 1 more
- F20G2.1: (RNAi) WBPaper00040363
- daf-9: (RNAi) WBPaper00036396
- aps-1: (RNAi) WBPaper00041129; (RNAi) WBPaper00047025
- T27E4.22: (RNAi) WBPaper00031384
- mvk-1: (RNAi) WBPaper00041129
- sknr-1: (RNAi) WBPaper00040559
- tin-44: (RNAi) WBPaper00041129
- sptl-1: (RNAi) WBPaper00041129; (RNAi) WBPaper00047025
- mdt-22 (Mediator of RNA polymerase II transcription subunit 22): (RNAi) WBPaper00035985
- K08D12.3: (RNAi) WBPaper00006510
- T12F5.2: (RNAi) WBPaper00031384
- F42C5.9 (PH domain-containing protein): (RNAi) WBPaper00006510; (RNAi) WBPaper00030951; (RNAi) WBPaper00040559
- set-21: (RNAi) WBPaper00006510
- uba-1: (RNAi) WBPaper00006510; (RNAi) WBPaper00041129
- his-5 (Histone H4): (RNAi) WBPaper00041129
- F49C12.12: (RNAi) WBPaper00006510; (RNAi) WBPaper00030951; (RNAi) WBPaper00041129; 1 more
- unc-116: (allele) WBPaper00037623; (RNAi) WBPaper00041129; (RNAi) WBPaper00044618
- ect-2: (RNAi) WBPaper00028408; (RNAi) WBPaper00030951; (RNAi) WBPaper00044595
- T07F12.4: (RNAi) WBPaper00031384
- ain-1: (RNAi) WBPaper00040559
- rps-3: (RNAi) WBPaper00006510; (RNAi) WBPaper00029254
- dhc-1: (RNAi) WBPaper00006510; (RNAi) WBPaper00041129
- rpl-37.2: (RNAi) WBPaper00040559
- tsr-2: (RNAi) WBPaper00030951
- spd-5: (RNAi) WBPaper00028408
- shc-1 (SHC-transforming protein homolog 1): (allele) WBPaper00032241
- act-2: (RNAi) WBPaper00006510; (RNAi) WBPaper00030951; (RNAi) WBPaper00029322; 1 more
- par-1: (RNAi) WBPaper00041129
- egl-15: (RNAi) WBPaper00030951
- cdk-5: (allele) WBPaper00030893
- cyc-1: (RNAi) WBPaper00040559
- sas-5: (RNAi) WBPaper00029254; (RNAi) WBPaper00040559
- hsp-70: (RNAi) WBPaper00035420
- rle-1: (allele) WBPaper00029081
- unc-26: (allele) WBPaper00004275
- mdmh-35: (RNAi) WBPaper00041129
- iars-1: (RNAi) WBPaper00041129
- dnj-2: (RNAi) WBPaper00031384
- sem-5: (RNAi) WBPaper00030951
- eef-1A.2: (RNAi) WBPaper00006510; (RNAi) WBPaper00039783
- sphk-1: (RNAi) WBPaper00043981
- his-18 (Histone H4): (RNAi) WBPaper00041129
- his-52: (RNAi) WBPaper00041129
- tat-1: (allele) WBPaper00040189
- nsun-1: (RNAi) WBPaper00029254
- spcs-3: (RNAi) WBPaper00006510
- srpa-68: (RNAi) WBPaper00030951
- spd-2: (allele) WBPaper00040172
- best-8 (Bestrophin homolog): (RNAi) WBPaper00041129
- dyrb-1: (RNAi) WBPaper00041129
- gbf-1: (RNAi) WBPaper00006510; (RNAi) WBPaper00041129
- rfgp-2: (RNAi) WBPaper00041129
- glo-4: (RNAi) WBPaper00041129
- ZC262.7: (RNAi) WBPaper00041129
- F26D10.24: (RNAi) WBPaper00006510; (RNAi) WBPaper00035216; (RNAi) WBPaper00035403
- stn-1 (Syntrophin-1): (allele) WBPaper00039987; (RNAi) WBPaper00040559
- his-22: (RNAi) WBPaper00041129
- vps-15 (non-specific serine/threonine protein kinase): (RNAi) WBPaper00041372
- hcp-1: (RNAi) WBPaper00032463
- cdk-7 (Cyclin-dependent kinase 7): (RNAi) WBPaper00031439
- inx-9: (RNAi) WBPaper00029254; (RNAi) WBPaper00030951
- gon-1: (RNAi) WBPaper00041129
- skr-18: (RNAi) WBPaper00030951
- hcp-2: (RNAi) WBPaper00032463
- apb-1: (RNAi) WBPaper00040559; (RNAi) WBPaper00042428; (RNAi) WBPaper00045530
- fib-1: (RNAi) WBPaper00040559
- T05H4.4: (RNAi) WBPaper00041129
- rme-2: (allele) WBPaper00027612; (RNAi) WBPaper00030951
- ima-3: (RNAi) WBPaper00040559
- sly-1: (RNAi) WBPaper00006510; (RNAi) WBPaper00030951; (RNAi) WBPaper00040559
- djr-1.1 (Glutathione-independent glyoxalase DJR-1.1): (RNAi) WBPaper00031384
- unc-32: (RNAi) WBPaper00041129
- vhp-1: (RNAi) WBPaper00041045
- pdcd-2: (RNAi) WBPaper00040559
- mrpl-17: (RNAi) WBPaper00030951
- cdc-25.1: (RNAi) WBPaper00040559
- akt-1: (allele) WBPaper00036472; (RNAi) WBPaper00036474; (RNAi) WBPaper00040689; 1 more
- nuo-2 (NADH dehydrogenase): (RNAi) WBPaper00041129
- vps-24: (RNAi) WBPaper00041129
- his-49: (RNAi) WBPaper00041129
- rps-28: (RNAi) WBPaper00040559
- idha-1: (RNAi) WBPaper00040559
- rpl-23: (RNAi) WBPaper00006510; (RNAi) WBPaper00040559
- daf-18: (RNAi) WBPaper00038374
- pafo-1: (RNAi) WBPaper00040559
- nhr-111: (RNAi) WBPaper00031384
- his-73: (RNAi) WBPaper00041129
- snrp-3: (RNAi) WBPaper00040559
- Y39G10AL.1: (RNAi) WBPaper00031439
- dlc-1: (RNAi) WBPaper00035192; (RNAi) WBPaper00041129
- B0511.6: (RNAi) WBPaper00040559
- dab-1: (RNAi) WBPaper00006510
- ZK686.1: (RNAi) WBPaper00040559
- irx-1: (RNAi) WBPaper00040363
- his-33: (RNAi) WBPaper00041129
- C47B2.2: (RNAi) WBPaper00031384
- his-32: (RNAi) WBPaper00041129
- asp-4: (RNAi) WBPaper00031384
- ced-1: (RNAi) WBPaper00031805; (RNAi) WBPaper00036059; (RNAi) WBPaper00042428
- nhr-61: (RNAi) WBPaper00006510
- dhcr-7: (RNAi) WBPaper00006510; (RNAi) WBPaper00040559
- unc-11: (allele) WBPaper00005349
- phb-2: (RNAi) WBPaper00027723
- cdc-48.1: (RNAi) WBPaper00006510; (RNAi) WBPaper00041076; (RNAi) WBPaper00041269; 1 more
- skn-1: (RNAi) WBPaper00043981
- rbm-34: (RNAi) WBPaper00040559
- R151.13: (RNAi) WBPaper00006510
- ctps-1: (RNAi) WBPaper00040559
- ctn-1: (allele) WBPaper00036762
- hars-1: (RNAi) WBPaper00041129
- arp-11: (RNAi) WBPaper00041129
- hsp-16.1: (RNAi) WBPaper00031384
- mec-7: (allele) WBPaper00030928
- ZC395.4: (RNAi) WBPaper00031384
- tads-1: (RNAi) WBPaper00030951
- itr-1: (RNAi) WBPaper00030951
- F54E7.10: (RNAi) WBPaper00006510; (RNAi) WBPaper00040559
- F40G12.13: (RNAi) WBPaper00031384
- F13H8.2: (RNAi) WBPaper00040559
- F29A7.6: (RNAi) WBPaper00030951
- let-611: (RNAi) WBPaper00040559
- nos-2: (RNAi) WBPaper00038112
- Y61A9LA.10: (RNAi) WBPaper00040559
- his-38: (RNAi) WBPaper00041129
- act-3: (RNAi) WBPaper00006510; (RNAi) WBPaper00030951; (RNAi) WBPaper00029322; 1 more
- cct-1: (RNAi) WBPaper00006510; (RNAi) WBPaper00041129; (RNAi) WBPaper00040559
- rpl-35A: (RNAi) WBPaper00041129
- ins-7: (RNAi) WBPaper00032276
- set-25: (allele) WBPaper00050412; (RNAi) WBPaper00040559
- Y45F10B.9: (RNAi) WBPaper00031384
- unc-64: (RNAi) WBPaper00032267
- piki-1: (allele) WBPaper00044390
- F33D11.t2: (RNAi) WBPaper00040363
- C32D5.12: (RNAi) WBPaper00006510
- mep-1: (RNAi) WBPaper00006510
- eef-1A.1: (RNAi) WBPaper00039783; (RNAi) WBPaper00047025
- C01G6.4 (RING-type domain-containing protein): (RNAi) WBPaper00031384
- npp-8: (RNAi) WBPaper00006510
- vps-33.1: (RNAi) WBPaper00041129
- C32D5.10: (RNAi) WBPaper00031384
- noah-2: (RNAi) WBPaper00006510; (RNAi) WBPaper00041129; (RNAi) WBPaper00040559
- ist-1: (RNAi) WBPaper00041129
- eif-2beta: (RNAi) WBPaper00006510
- F56F4.t1: (RNAi) WBPaper00040559
- kars-1: (RNAi) WBPaper00040559
- vit-4: (RNAi) WBPaper00042464
- F25H2.4: (RNAi) WBPaper00041129
- Y49F6B.2: (RNAi) WBPaper00040559
- uaf-2: (RNAi) WBPaper00006510
- erd-2.2: (RNAi) WBPaper00041129
- F37B12.3: (RNAi) WBPaper00041129
- his-47: (RNAi) WBPaper00041129
- ztf-8: (RNAi) WBPaper00031384
- rps-26: (RNAi) WBPaper00006510
- pbs-1: (RNAi) WBPaper00006510
- npp-7: (RNAi) WBPaper00041129; (RNAi) WBPaper00040559
- vps-41: (RNAi) WBPaper00031384; (RNAi) WBPaper00041129
- vha-2: (RNAi) WBPaper00030951; (RNAi) WBPaper00041129; (RNAi) WBPaper00040559; 1 more
- T01C3.11: (RNAi) WBPaper00006510
- vep-1: (RNAi) WBPaper00040559
- skp-1: (RNAi) WBPaper00006510; (RNAi) WBPaper00041129
- T23B12.5: (RNAi) WBPaper00040363
- slc-25A18.2: (RNAi) WBPaper00031384
- rpn-11: (RNAi) WBPaper00006510; (RNAi) WBPaper00041129
- patr-1: (RNAi) WBPaper00041129
- M117.3 (14-3-3 domain-containing protein): (RNAi) WBPaper00030951; (RNAi) WBPaper00041129
- vps-16: (RNAi) WBPaper00036342
- prp-9: (RNAi) WBPaper00006510; (RNAi) WBPaper00041129
- ego-1: (allele) WBPaper00035228
- nbs-1: (RNAi) WBPaper00006510; (RNAi) WBPaper00040559
- his-8: (RNAi) WBPaper00041129
- F58B3.6: (RNAi) WBPaper00040559
- rpt-4 (putative 26S proteasome regulatory subunit 10B): (RNAi) WBPaper00041129
- lgg-3: (RNAi) WBPaper00031384; (RNAi) WBPaper00043981
- F47G4.4: (RNAi) WBPaper00031384
- unc-40: (allele) WBPaper00036484
- eef-1G: (RNAi) WBPaper00039783
- T02H6.11: (RNAi) WBPaper00006510; (RNAi) WBPaper00040559
- ctsa-4.2: (RNAi) WBPaper00031384
- catp-6: (RNAi) WBPaper00031384
- nrx-1: (allele) WBPaper00048837
- rpl-39: (RNAi) WBPaper00006510; (RNAi) WBPaper00040559
- klp-11: (allele) WBPaper00028448
- clic-1: (RNAi) WBPaper00031805
- nol-53: (RNAi) WBPaper00030951; (RNAi) WBPaper00040559
- tba-6: (allele) WBPaper00036195
- his-65: (RNAi) WBPaper00041129
- egl-45: (RNAi) WBPaper00006510; (RNAi) WBPaper00029254; (RNAi) WBPaper00040559
- nstp-2 (UDP-xylose and UDP-N-acetylglucosamine transporter): (RNAi) WBPaper00041129
- cul-4 (Cullin-4): (RNAi) WBPaper00032980
- sor-1: (RNAi) WBPaper00006510
- msp-152: (RNAi) WBPaper00041129
- T19B10.2: (RNAi) WBPaper00006510
- kel-3: (allele) WBPaper00030893
- F38A1.8 (SRP54-type proteins GTP-binding domain-containing protein): (RNAi) WBPaper00041129
- pas-5: (RNAi) WBPaper00041129
- ubl-5: (RNAi) WBPaper00047025
- sec-23: (RNAi) WBPaper00030951; (RNAi) WBPaper00041129
- rpc-2: (RNAi) WBPaper00040559
- daf-15: (RNAi) WBPaper00047025
- K01A2.5: (RNAi) WBPaper00040363
- hpo-39: (RNAi) WBPaper00040559
- his-2: (RNAi) WBPaper00041129
- his-30: (RNAi) WBPaper00041129
- his-40: (RNAi) WBPaper00041129
- col-91: (RNAi) WBPaper00036396
- gop-1: (RNAi) WBPaper00041129
- stt-3: (RNAi) WBPaper00041129
- ubc-9: (RNAi) WBPaper00027631; (RNAi) WBPaper00040559
- dnj-19: (RNAi) WBPaper00031384
- K11D9.5: (RNAi) WBPaper00041129
- cdc-48.2: (RNAi) WBPaper00032236; (RNAi) WBPaper00041076; (RNAi) WBPaper00041269; 1 more
- rig-3: (allele) WBPaper00058974
- hcp-4: (RNAi) WBPaper00032463
- prp-8: (RNAi) WBPaper00006510
- his-3: (RNAi) WBPaper00041129
- F57B10.8: (RNAi) WBPaper00040559
- exos-3: (RNAi) WBPaper00040559
- mec-10: (allele) WBPaper00030928
- ify-1 (Securin-like protein): (RNAi) WBPaper00030951
- duox-2: (RNAi) WBPaper00006510; (RNAi) WBPaper00041129
- tmed-12: (RNAi) WBPaper00041129
- mdt-6: (RNAi) WBPaper00032236
- act-4: (RNAi) WBPaper00006510
- F08H9.11: (RNAi) WBPaper00031384
- lis-1 (Lissencephaly-1 homolog): (RNAi) WBPaper00041129
- ZC15.1: (RNAi) WBPaper00041129
- sbp-1: (RNAi) WBPaper00006510
- eif-3.E: (RNAi) WBPaper00006510
- rpl-30: (RNAi) WBPaper00041129
- etr-1: (RNAi) WBPaper00041129
- rfp-1: (RNAi) WBPaper00031384
- vab-10: (RNAi) WBPaper00030951; (RNAi) WBPaper00041129
- K12H4.3: (RNAi) WBPaper00040559
- tbp-1: (RNAi) WBPaper00055938
- lmn-1: (RNAi) WBPaper00033439
- his-45: (RNAi) WBPaper00041129
- der-2: (RNAi) WBPaper00041076
- atg-13: (allele) WBPaper00044390
- col-77: (RNAi) WBPaper00040363
- npl-4.2: (RNAi) WBPaper00041269; (RNAi) WBPaper00040559
- T27E4.12: (RNAi) WBPaper00031384
- pfd-6: (RNAi) WBPaper00040559
- sas-4: (RNAi) WBPaper00035062; (RNAi) WBPaper00040559
- vps-45: (RNAi) WBPaper00031384
- D1007.20: (RNAi) WBPaper00006510
- erm-1: (RNAi) WBPaper00040559
- eef-2: (RNAi) WBPaper00006510; (RNAi) WBPaper00039783; (RNAi) WBPaper00040559
- spt-5: (RNAi) WBPaper00040559
- ints-1: (RNAi) WBPaper00041129
- rplp-0: (RNAi) WBPaper00006510; (RNAi) WBPaper00041129; (RNAi) WBPaper00040559; 1 more
- dys-1: (allele) WBPaper00039987
- lsm-3: (RNAi) WBPaper00040559
- tsn-1: (RNAi) WBPaper00031384
- egc-3: (RNAi) WBPaper00045530
- let-363: (RNAi) WBPaper00036347; (RNAi) WBPaper00047025
- eat-3: (RNAi) WBPaper00041129
- lron-12: (RNAi) WBPaper00041129
- csn-3: (RNAi) WBPaper00036765
- eif-1: (RNAi) WBPaper00029254; (RNAi) WBPaper00040559
- gob-1: (RNAi) WBPaper00041129
- C01A2.4: (RNAi) WBPaper00031384
- Y48A6C.4 (Pre-rRNA-processing protein Ipi1 N-terminal domain-containing protein): (RNAi) WBPaper00030951
- kin-21: (RNAi) WBPaper00030951
- nst-1 (Guanine nucleotide-binding protein-like 3 homolog): (RNAi) WBPaper00040559
- rpn-7: (RNAi) WBPaper00032236
- cdk-12: (RNAi) WBPaper00040559
- rtcb-1: (RNAi) WBPaper00031384
- pmt-1: (RNAi) WBPaper00006510
- mtm-3: (allele) WBPaper00045661
- rpa-1: (RNAi) WBPaper00041129
- vha-19: (RNAi) WBPaper00030951; (RNAi) WBPaper00040559; (RNAi) WBPaper00047025
- rab-1: (RNAi) WBPaper00006510; (RNAi) WBPaper00030951; (RNAi) WBPaper00027612
- ubh-2: (RNAi) WBPaper00031384
- dad-1: (RNAi) WBPaper00030951
- uba-2: (RNAi) WBPaper00040559
- his-37 (Histone H4): (RNAi) WBPaper00041129
- gut-2: (RNAi) WBPaper00040559
- atp-3: (RNAi) WBPaper00029254; (RNAi) WBPaper00041129; (RNAi) WBPaper00040559
- alh-6: (RNAi) WBPaper00030951; (RNAi) WBPaper00041129
- tnt-2: (RNAi) WBPaper00041129
- cct-6: (RNAi) WBPaper00006510; (RNAi) WBPaper00029254
- arp-1: (RNAi) WBPaper00041129
- F53E2.2: (RNAi) WBPaper00041129
- pgm-2: (RNAi) WBPaper00041129
- vha-8: (RNAi) WBPaper00006510; (RNAi) WBPaper00030951; (RNAi) WBPaper00032236; 3 more
- mdt-15: (RNAi) WBPaper00041129; (RNAi) WBPaper00040559; (RNAi) WBPaper00047025
- cpr-2: (RNAi) WBPaper00031384
- noca-1: (RNAi) WBPaper00030951
- rab-10: (RNAi) WBPaper00030951; (RNAi) WBPaper00041129
- nhr-6: (RNAi) WBPaper00031384
- Y24D9A.9: (RNAi) WBPaper00040559
- vha-16: (RNAi) WBPaper00047025
- unc-60: (RNAi) WBPaper00041129
- uso-1: (RNAi) WBPaper00030951; (RNAi) WBPaper00041129; (RNAi) WBPaper00040780
- ZK930.7: (RNAi) WBPaper00041129
- usp-50: (RNAi) WBPaper00006510
- cni-1 (Protein cornichon homolog 1): (RNAi) WBPaper00031384; (RNAi) WBPaper00041129
- F26E4.14 (ncRNA): (RNAi) WBPaper00050142; (RNAi) WBPaper00050412
- his-21: (RNAi) WBPaper00041129
- age-1: (allele) WBPaper00005026
- tps-1: (RNAi) WBPaper00031384
- mct-6: (RNAi) WBPaper00036765
- C56E10.3: (RNAi) WBPaper00031384
- rpm-1: (RNAi) WBPaper00031384
- eif-1.A: (RNAi) WBPaper00040559
- snr-7: (RNAi) WBPaper00006510
- B0412.7: (RNAi) WBPaper00041129; (RNAi) WBPaper00040559
- F53G12.12: (RNAi) WBPaper00006510; (RNAi) WBPaper00041129
- mel-26 (Protein maternal effect lethal 26;Protein roadkill): (RNAi) WBPaper00006054
- rpoa-12: (RNAi) WBPaper00040559
- cap-1: (RNAi) WBPaper00041129
- T24B8.7: (RNAi) WBPaper00041129
- rpl-8: (RNAi) WBPaper00006510; (RNAi) WBPaper00040559
- F52C6.3: (RNAi) WBPaper00006510; (RNAi) WBPaper00032236
- dlg-1: (RNAi) WBPaper00047025
- knl-1 (Outer kinetochore KNL1 complex subunit knl-1): (RNAi) WBPaper00032463; (RNAi) WBPaper00037073
- lpd-6: (RNAi) WBPaper00040559
- F10E7.6: (RNAi) WBPaper00030951
- Y39E4B.10: (RNAi) WBPaper00006510
- F20G2.9: (RNAi) WBPaper00040363
- let-502: (RNAi) WBPaper00041277
- Y49E10.21: (RNAi) WBPaper00030951; (RNAi) WBPaper00041129
- F54D1.6: (RNAi) WBPaper00030951; (RNAi) WBPaper00041129
- pigb-1: (RNAi) WBPaper00029254; (RNAi) WBPaper00040559
- msp-31 (Major sperm protein 19/31/40/45/50/51/53/59/61/65/81/113/142): (RNAi) WBPaper00041129
- glh-4 (ATP-dependent RNA helicase glh-4): (RNAi) WBPaper00031384
- rpl-7: (RNAi) WBPaper00006510; (RNAi) WBPaper00041129
- smn-1: (RNAi) WBPaper00040559
- glit-1: (RNAi) WBPaper00040559
- F28H1.4 (MARVEL domain-containing protein): (RNAi) WBPaper00040363
- snb-2: (RNAi) WBPaper00040363
- dyc-1: (allele) WBPaper00039987
- vha-13: (RNAi) WBPaper00006510; (RNAi) WBPaper00030951; (RNAi) WBPaper00041129
- R04F11.2: (RNAi) WBPaper00041129
- C37C3.2: (RNAi) WBPaper00006510; (RNAi) WBPaper00041129
- fat-7: (RNAi) WBPaper00041129; (RNAi) WBPaper00040559
- tomm-40: (RNAi) WBPaper00038075
- F42G2.5: (RNAi) WBPaper00031384
- sec-5: (RNAi) WBPaper00034726
- gldi-11: (RNAi) WBPaper00030951
- rpl-18: (RNAi) WBPaper00006510; (RNAi) WBPaper00040559
- sec-12: (RNAi) WBPaper00006510; (RNAi) WBPaper00041129
- tax-6: (allele) WBPaper00027106
- rabx-5: (RNAi) WBPaper00031805
- F23H12.3: (RNAi) WBPaper00040363
- his-39: (RNAi) WBPaper00041129
- cyn-7: (RNAi) WBPaper00031384
- ostd-1: (RNAi) WBPaper00041129; (RNAi) WBPaper00047025
- H12I13.7: (allele) WBPaper00041558
- R151.11: (RNAi) WBPaper00006510
- smgl-2: (RNAi) WBPaper00040559
- tor-2: (RNAi) WBPaper00031384
- stim-1: (RNAi) WBPaper00030951
- sco-1: (RNAi) WBPaper00041129; (RNAi) WBPaper00040559
- C48B6.2: (RNAi) WBPaper00040559

Phenotype: transgene subcellular localization variant
Any variation in the subcellular localization of a gene product produced by DNA coded for by exogenous genetic material that has been introduced into the organism compared to its expression in control animals.
Identifier: WBPhenotype:0000679
Parent terms: is a pattern of transgene expression variant
